Organism: Drosophila melanogaster
Source: Gene Ontology annotations
Aspect: molecular function
Evidence codes: EXP inferred from experiment; IDA direct assay; IEA electronic annotation; ISS sequence or structural similarity

Genes annotated directly (3):
- ash1 (absent, small, or homeotic discs 1): enables, EXP PMID:13679578; IEA
- Set1 (SET domain containing 1): enables, IDA PMID:21694722; IEA; ISS
- trr (trithorax-related): enables, EXP PMID:14603321; IEA

GO term: histone H3K4 trimethyltransferase activity
Catalysis of the reaction: L-lysyl4-[histone H3] + 3 S-adenosyl-L-methionine = 2 H+ + N6,N6-trimethyl-L-lysyl4-[histone H3] + 3 S-adenosyl-L-homocysteine. This reaction is the successive addition of three methyl groups to the unmethylated lysine residue at position 4 of histone H3, producing histone H3K4me3.
Identifier: GO:0140999
Synonyms: histone H3K4 trimethylase activity; histone lysine N-trimethyltransferase activity (H3-K4 specific)
Parent terms: is a histone H3K4 methyltransferase activity
